MP_ABNORMAL_HAIR_CYCLE
Mus musculus, MSigDB 2026.2.Mm, Mammalian Phenotype Ontology

aberrant timing of growth and regression of the hair follicles

Exact source: MP:0000427

Members (52):
- Gfra2 (glial cell line derived neurotrophic factor family receptor alpha 2)
- Clock (clock circadian regulator)
- Zdhhc21 (zinc finger, DHHC domain containing 21)
- Acer1 (alkaline ceramidase 1)
- Hoxc13 (homeobox C13)
- Hr (Hr, lysine demethylase and nuclear receptor corepressor)
- Rassf9 (Ras association (RalGDS/AF-6) domain family (N-terminal) member 9)
- Maged1 (MAGE family member D1)
- Tbk1 (TANK-binding kinase 1)
- Pfkl (phosphofructokinase, liver, B-type)
- Bmal1 (basic helix-loop-helix ARNT like 1)
- Myo5a (myosin VA)
- Barx2 (BarH-like homeobox 2)
- Lmna (lamin A)
- Nom1 (nucleolar protein with MIF4G domain 1)
- Nsun2 (NOL1/NOP2/Sun domain family member 2)
- Tmem79 (transmembrane protein 79)
- Rgn (regucalcin)
- Lyst (lysosomal trafficking regulator)
- Farp2 (FERM, RhoGEF and pleckstrin domain protein 2)
- Dgat1 (diacylglycerol O-acyltransferase 1)
- Bdnf (brain derived neurotrophic factor)
- Ctsd (cathepsin D)
- Mpzl3 (myelin protein zero-like 3)
- Gsdma3 (gasdermin A3)
- Sgk3 (serum/glucocorticoid regulated kinase 3)
- Lrig1 (leucine-rich repeats and immunoglobulin-like domains 1)
- Edar (ectodysplasin-A receptor)
- Krt76 (keratin 76)
- Scd1 (stearoyl-Coenzyme A desaturase 1)
- Fa2h (fatty acid 2-hydroxylase)
- Trpv1 (transient receptor potential cation channel, subfamily V, member 1)
- Zdhhc13 (zinc finger, DHHC domain containing 13)
- Dsg4 (desmoglein 4)
- Krt17 (keratin 17)
- Ntf5 (neurotrophin 5)
- Itpr3 (inositol 1,4,5-triphosphate receptor 3)
- Gk5 (glycerol kinase 5)
- Msx2 (msh homeobox 2)
- Ksr1 (kinase suppressor of ras 1)
- Prlr (prolactin receptor)
- Nf1 (neurofibromin 1)
- Fgf5 (fibroblast growth factor 5)
- Esr2 (estrogen receptor 2 (beta))
- Ctsl (cathepsin L)
- Gata3 (GATA binding protein 3)
- Egfr (epidermal growth factor receptor)
- Trpc4ap (transient receptor potential cation channel, subfamily C, member 4 associated protein)
- Gfra1 (glial cell line derived neurotrophic factor family receptor alpha 1)
- Dsg3 (desmoglein 3)
- Mysm1 (myb-like, SWIRM and MPN domains 1)
- Trp53 (transformation related protein 53)
